Set: presenilin
Organism: Homo sapiens
Source: Harmonizome dataset GeneRIF Biological Term Annotations
Set type: biological term
Association: gene-biological term associations from literature-supported statements describing functions of genes
Measurement: association by literature curation

Genes (40):
- APH1A (aph-1A gamma-secretase subunit)
- CTSB (cathepsin B)
- CTNNB1 (catenin beta 1)
- UBQLN2 (ubiquilin 2)
- GFAP (glial fibrillary acidic protein)
- MAPT (microtubule associated protein tau)
- APOE (apolipoprotein E)
- TNF (tumor necrosis factor)
- CRB1 (crumbs cell polarity complex component 1)
- NCSTN (nicastrin)
- HM13 (histocompatibility minor 13)
- TP53 (tumor protein p53)
- TGFBR1 (transforming growth factor beta receptor 1)
- PSEN1 (presenilin 1)
- KCNIP4 (potassium voltage-gated channel interacting protein 4)
- APH1B (aph-1B gamma-secretase subunit)
- SRC (SRC proto-oncogene, non-receptor tyrosine kinase)
- APLP1 (amyloid beta precursor like protein 1)
- NUP62 (nucleoporin 62)
- TRPM7 (transient receptor potential cation channel subfamily M member 7)
- PSENEN (presenilin enhancer, gamma-secretase subunit)
- UBQLN1 (ubiquilin 1)
- CASP4 (caspase 4)
- GSK3B (glycogen synthase kinase 3 beta)
- APLP2 (amyloid beta precursor like protein 2)
- DYRK1A (dual specificity tyrosine phosphorylation regulated kinase 1A)
- TRAF6 (TNF receptor associated factor 6)
- CDH2 (cadherin 2)
- APP (amyloid beta precursor protein)
- KCNIP3 (potassium voltage-gated channel interacting protein 3)
- ARNT (aryl hydrocarbon receptor nuclear translocator)
- FLNA (filamin A)
- TMED10 (transmembrane p24 trafficking protein 10)
- BACE1 (beta-secretase 1)
- CRB2 (crumbs cell polarity complex component 2)
- CALR (calreticulin)
- MAPK8 (mitogen-activated protein kinase 8)
- PSEN2 (presenilin 2)
- ORMDL1 (ORMDL sphingolipid biosynthesis regulator 1)
- CRB3 (crumbs cell polarity complex component 3)
